Organism: Pseudomonas aeruginosa PAO1
Source: Gene Ontology annotations
Aspect: cellular component
Evidence codes: IMP mutant phenotype

Genes annotated directly (1):
- cupA2 (chaperone CupA2): located in, IMP PMID:14731271

GO term: bacterial biofilm matrix
A structure lying external to bacterial cells. A biofilm is an aggregate of surface-associated bacteria, and the biofilm matrix is the envelope of polymeric substances that surrounds the bacteria.
Identifier: GO:0097311
Parent terms: is a biofilm matrix
